Organism: Homo sapiens
Source: Gene Ontology annotations
Aspect: molecular function
Evidence codes: IBA biological aspect of ancestor; IDA direct assay; IEA electronic annotation; ISS sequence or structural similarity; NAS non-traceable author statement; TAS traceable author statement

Genes annotated directly (2):
- IARS1 (isoleucyl-tRNA synthetase 1): enables, IDA PMID:8052601; TAS; IEA; IBA
- IARS2 (isoleucyl-tRNA synthetase 2, mitochondrial): enables, TAS; IEA; ISS; IBA

Complexes and other annotated entities (1):
- Multiaminoacyl-tRNA synthetase complex: enables, NAS PMID:32644155

GO term: isoleucine-tRNA ligase activity
Catalysis of the reaction: L-isoleucine + ATP + tRNA(Ile) = L-isoleucyl-tRNA(Ile) + AMP + diphosphate + 2 H+.
Identifier: GO:0004822
Synonyms: isoleucyl-tRNA synthetase activity
Parent terms: is a aminoacyl-tRNA ligase activity
